GO term: carbamoyl-phosphate synthase (ammonia) activity
Species: Xenopus laevis
Database: Gene Ontology annotations
Description: Catalysis of the reaction: 2 ATP + hydrogencarbonate + NH4+ = 2 ADP + carbamoyl phosphate + 2 H+ + phosphate.
Identifier: GO:0004087
Synonyms: carbamoyl phosphate synthase (ammonia) activity
Parent terms: is a ligase activity, forming carbon-nitrogen bonds
Aspect: molecular function
Evidence codes: IEA electronic annotation

Genes annotated directly (2):
- cps1.L (carbamoyl-phosphate synthase 1 L homeolog): enables, IEA
- cad.L (carbamoyl-phosphate synthetase 2, aspartate transcarbamylase, and dihydroorotase L homeolog): enables, IEA
